Organism: Saccharomyces cerevisiae S288C
Source: Saccharomyces Genome Database phenotype annotations

Genes whose perturbation gives this phenotype (1):
- SRY1 (threo-3-hydroxy-L-aspartate ammonia-lyase SRY1): null, classical genetics PMID:12951240

Phenotype: resistance to chemicals: decreased ((3S)-3-hydroxy-L-aspartic acid)
Parent terms: is a resistance to chemicals: decreased
